Organism: Homo sapiens
Source: HGNC gene groups

Members (2):
- SLC31A1
- SLC31A2

Gene group: Solute carrier family 31 (SLC31)
References: PMID:23506889.
Identifier: HGNC group 2182
Parent terms: subgroup of Solute carrier families (SLC)
